negative regulation of prostaglandin biosynthetic process (GO:0031393)
Rattus norvegicus, miEAA, GO Annotations indirect mature

microRNAs (6):
- rno-miR-138-5p
- rno-miR-140-5p
- rno-miR-200a-3p
- rno-miR-34a-5p
- rno-miR-93-5p
- rno-miR-9a-5p
